Organism: Drosophila melanogaster
Source: TransmiR v3, ChIP-seq

Level 1: binding at a predicted promoter (142):
- dme-bantam
- dme-let-7
- dme-mir-1
- dme-mir-10
- dme-mir-100
- dme-mir-1000
- dme-mir-1001
- dme-mir-1003
- dme-mir-1005
- dme-mir-1006
- dme-mir-1007
- dme-mir-1009
- dme-mir-1010
- dme-mir-1012
- dme-mir-1013
- dme-mir-1015
- dme-mir-10404
- dme-mir-11
- dme-mir-11182
- dme-mir-12
- dme-mir-125
- dme-mir-13b-2
- dme-mir-14
- dme-mir-184
- dme-mir-190
- dme-mir-2279
- dme-mir-2281
- dme-mir-2282
- dme-mir-2283
- dme-mir-2489
- dme-mir-2491
- dme-mir-2492
- dme-mir-2493
- dme-mir-2494
- dme-mir-2497
- dme-mir-2500
- dme-mir-2501
- dme-mir-2535b
- dme-mir-263a
- dme-mir-275
- dme-mir-276a
- dme-mir-277
- dme-mir-278
- dme-mir-279
- dme-mir-281-1
- dme-mir-281-2
- dme-mir-282
- dme-mir-283
- dme-mir-284
- dme-mir-287
- dme-mir-2a-1
- dme-mir-2a-2
- dme-mir-2b-1
- dme-mir-2b-2
- dme-mir-303
- dme-mir-304
- dme-mir-305
- dme-mir-306
- dme-mir-307a
- dme-mir-308
- dme-mir-315
- dme-mir-318
- dme-mir-33
- dme-mir-34
- dme-mir-3641
- dme-mir-3642
- dme-mir-3643
- dme-mir-3644
- dme-mir-3645
- dme-mir-375
- dme-mir-4909
- dme-mir-4910
- dme-mir-4912
- dme-mir-4913
- dme-mir-4914
- dme-mir-4915
- dme-mir-4918
- dme-mir-4940
- dme-mir-4941
- dme-mir-4942
- dme-mir-4943
- dme-mir-4944
- dme-mir-4946
- dme-mir-4948
- dme-mir-4949
- dme-mir-4951
- dme-mir-4953
- dme-mir-4954
- dme-mir-4955
- dme-mir-4956
- dme-mir-4957
- dme-mir-4958
- dme-mir-4959
- dme-mir-4962
- dme-mir-4964
- dme-mir-4965
- dme-mir-4967
- dme-mir-4968
- dme-mir-4969
- dme-mir-4970
- dme-mir-4971
- dme-mir-4972
- dme-mir-4974
- dme-mir-4975
- dme-mir-4977
- dme-mir-4978
- dme-mir-4980
- dme-mir-4984
- dme-mir-4985
- dme-mir-4987
- dme-mir-79
- dme-mir-8
- dme-mir-929
- dme-mir-92a
- dme-mir-92b
- dme-mir-9371
- dme-mir-9372
- dme-mir-9373
- dme-mir-9374
- dme-mir-9375
- dme-mir-9377
- dme-mir-9378
- dme-mir-9379
- dme-mir-9380
- dme-mir-9382
- dme-mir-9385
- dme-mir-958
- dme-mir-965
- dme-mir-966
- dme-mir-967
- dme-mir-970
- dme-mir-980
- dme-mir-982
- dme-mir-986
- dme-mir-988
- dme-mir-994
- dme-mir-996
- dme-mir-997
- dme-mir-998
- dme-mir-999
- dme-mir-9b
- dme-mir-9c

Transcription factor: TfIIFalpha (Transcription factor IIFalpha)
